Organism: Drosophila melanogaster
Source: FlyEnrichr library GO Biological Process 2018
Set type: genes annotated to a Gene Ontology biological process

Genes (18):
boss, Cbl, csw, Dab, dos, drk, Hsp83, klg, mts, phyl, pros, PTP-ER, Ras85D, rl, sev, sina, Sos, svp

Gene set: R7 cell fate commitment (GO:0007465)
